Ehf (ets homologous factor)
Mus musculus, TransmiR v3, ChIP-seq

Level 1: binding at a predicted promoter (4):
- mmu-mir-330
- mmu-mir-6236
- mmu-mir-6359
- mmu-mir-702

Level 2: binding at a promoter supported by high-throughput data (72):
- mmu-mir-297a-2
- mmu-mir-297a-3
- mmu-mir-297a-4
- mmu-mir-297b
- mmu-mir-297c
- mmu-mir-466a
- mmu-mir-466b-1
- mmu-mir-466b-2
- mmu-mir-466b-3
- mmu-mir-466b-4
- mmu-mir-466b-5
- mmu-mir-466b-6
- mmu-mir-466b-7
- mmu-mir-466b-8
- mmu-mir-466c-1
- mmu-mir-466c-2
- mmu-mir-466c-3
- mmu-mir-466d
- mmu-mir-466e
- mmu-mir-466f-1
- mmu-mir-466f-2
- mmu-mir-466f-3
- mmu-mir-466g
- mmu-mir-466h
- mmu-mir-466l
- mmu-mir-466m
- mmu-mir-466n
- mmu-mir-466o
- mmu-mir-466p
- mmu-mir-467a-1
- mmu-mir-467a-10
- mmu-mir-467a-2
- mmu-mir-467a-3
- mmu-mir-467a-4
- mmu-mir-467a-5
- mmu-mir-467a-6
- mmu-mir-467a-7
- mmu-mir-467a-8
- mmu-mir-467a-9
- mmu-mir-467b
- mmu-mir-467c
- mmu-mir-467d
- mmu-mir-467e
- mmu-mir-669a-1
- mmu-mir-669a-10
- mmu-mir-669a-11
- mmu-mir-669a-12
- mmu-mir-669a-2
- mmu-mir-669a-3
- mmu-mir-669a-4
- mmu-mir-669a-5
- mmu-mir-669a-6
- mmu-mir-669a-7
- mmu-mir-669a-8
- mmu-mir-669a-9
- mmu-mir-669b
- mmu-mir-669c
- mmu-mir-669d
- mmu-mir-669d-2
- mmu-mir-669e
- mmu-mir-669f
- mmu-mir-669g
- mmu-mir-669h
- mmu-mir-669i
- mmu-mir-669j
- mmu-mir-669k
- mmu-mir-669l
- mmu-mir-669m-1
- mmu-mir-669m-2
- mmu-mir-669o
- mmu-mir-669p-1
- mmu-mir-669p-2
